M2 macrophage, Liver, Hepatocellular Cancer
Homo sapiens, CellMarker 2.0

Cell Ontology: CL:0000890
Papers: ncRNAs-mediated high expression of SEMA3F correlates with poor prognosis and tumor immune infiltration of hepatocellular carcinoma. Molecular therapy. Nucleic acids 2021 (PMID 34026328) | Single-cell RNA sequencing shows the immunosuppressive landscape and tumor heterogeneity of HBV-associated hepatocellular carcinoma. Nature communications 2021 (PMID 34140495)
Tissue: Liver
Condition: Hepatocellular Cancer

Marker genes (3):
- CD163 (CD163 molecule): experiment (PMID 34026328, 34140495)
- VSIG4 (V-set and immunoglobulin domain containing 4): experiment (PMID 34026328)
- MS4A4A (membrane spanning 4-domains A4A): experiment (PMID 34026328)
